Organism: Mus musculus
Source: Alliance of Genome Resources curated wild-type expression
Aspect: anatomical structure

Genes expressed here (6):
- Ets1 (Ets proto-oncogene 1, transcription factor): (TS21, RNA in situ) PMID:7689222
- Htr2b (5-hydroxytryptamine (serotonin) receptor 2B): (TS22, RNA in situ) PMID:10627607; (TS23, RNA in situ) PMID:10627607
- Lama1 (laminin, alpha 1): (TS21, immunohistochemistry) PMID:18418846
- Qsox1 (quiescin Q6 sulfhydryl oxidase 1): (TS27, immunohistochemistry) PMID:18034316; (TS21, immunohistochemistry) PMID:18034316; 1 more
- Sema3a (sema domain, immunoglobulin domain (Ig), short basic domain, secreted, (semaphorin) 3A): (TS22, RNA in situ) PMID:17362911
- Tcf21 (transcription factor 21): (TS22, RNA in situ) PMID:9733105

Further genes annotated to more specific terms (8):
Stra6 Hoxd13 Bmp4 Esr1 Gdnf Six1 Cd55b Inhba

Structure: large intestine mesenchyme
Identifier: EMAPA:36496
Parent terms: is a intestine mesenchyme; part of large intestine
Child terms with annotated genes: rectum mesenchyme (9)
